Kinase: GSK3A (glycogen synthase kinase 3 alpha)
Species: Homo sapiens
Database: KEA3, PhosD.All library
Content: substrates predicted by PhosD

Predicted substrates (443):
ABL1, ACTN2, ACVR1, ACVR1B, AFAP1, AKAP17A, AKT1, ALYREF, AMPH, ANKRD28, AP1G1, AP2A1, AP3D1, APPL1, AR, ARHGAP32, ARHGEF11, ARHGEF2, ARHGEF5, ARHGEF6, ARHGEF7, ARMC6, ATF1, ATF2, ATF3,
ATF4, ATP6V1H, ATR, AURKA, BARD1, BATF, BATF3, BCL3, BCR, BHLHE41, BIN1, BMAL1, BRAF, BTAF1, CABLES1, CAMK2A, CAMK2D, CAMKK1, CAND1, CASK, CBL, CBLB, CCNA2, CCNH, CCNK,
CCNT1, CCNT2, CD2AP, CDC6, CDC7, CDK1, CDK12, CDK15, CDK2, CDK3, CDK4, CDK5, CDK5R1, CDK6, CDK7, CDK8, CDK9, CDKN2A, CEBPA, CEBPB, CEBPE, CEBPG, CEBPZ, CHEK1, CHUK,
CIP2A, CKAP5, CLK1, CLK2, CLK3, CLOCK, CLTC, CNOT9, COPG1, COPG2, COPS2, COPS3, COPS4, CREB1, CREB3, CREB3L1, CREB3L4, CREB5, CREM, CRK, CSE1L, CSK, CSNK1A1, CSNK2A1, CSNK2A2,
CTNNB1, CTNND1, CTTN, CUL1, CUL2, CUL3, CUL4A, CUL4B, CUL5, DAB2, DAB2IP, DCLK1, DDIT3, DIAPH1, DIAPH3, DLC1, DLG4, DNAAF5, DNM2, DYRK1A, E2F1, E2F4, ECT2, EGFR, EIF2B5,
EIF3E, ELAVL1, EPAS1, EPHA8, EPHB4, EPS8, ERBB2, ERBB3, ERBB4, ERG, ESR1, ESR2, ETS1, ETS2, ETV3, FERMT2, FGFR1, FGFR4, FOS, FOSL1, FOSL2, FOXO1, FOXO3, FOXO4, FOXP1,
FUS, FYN, GAB2, GATA1, GATA2, GATA6, GCN1, GPS1, GRB10, GRB2, GRK5, GSK3A, GSK3B, GTF2B, GTF2E2, GTF2F1, GTF2F2, H1-0, H1-1, H1-5, HEATR1, HEATR3, HIF1A, HNRNPA0, HNRNPA1,
HNRNPA2B1, HNRNPC, HNRNPD, HNRNPF, HNRNPH1, HNRNPM, HNRNPR, HSF1, HSF2, HSF4, HSPBP1, HTATSF1, HTT, HUWE1, IBTK, ID4, IGF2BP1, IGF2BP2, IGF2BP3, IKBKB, ILK, IPO11, IPO13, IPO4, IPO7,
IPO9, IRAK1, IRS1, IRS4, ITSN1, JDP2, JUN, JUP, KCNIP3, KDM1A, KIDINS220, KIF1A, KIFAP3, KPNA2, KPNA3, KPNA4, KPNB1, LARP7, LATS1, LCK, LRRK2, LRSAM1, LYL1, MACF1, MAFB,
MAP2K1, MAP2K4, MAP2K7, MAP3K1, MAP3K11, MAP3K5, MAP3K8, MAP4K1, MAP4K2, MAPK1, MAPK10, MAPK14, MAPK3, MAPK7, MAPK8, MAPK8IP1, MAPK8IP2, MAPK9, MAPKAPK2, MAPKAPK5, MARK2, MATR3, MAX, MMS19, MNT,
MOK, MSC, MST1R, MTOR, MXD1, MYBBP1A, MYC, MYOD1, NCAPD3, NCAPG2, NCK1, NCOA1, NCOA2, NCOA3, NEK11, NEK9, NF2, NFE2L1, NFE2L2, NFKB1, NFKB2, NFKBIB, NIFK, NMI, NOC2L,
NONO, NOTCH1, NPAS2, NR0B2, NR1H2, NR1H3, NR1H4, NR1I2, NR1I3, NR2E3, NR2F1, NR2F6, NR3C1, NR3C2, NR4A1, NR4A2, NR5A1, NTRK3, NUCB1, NUCLEOLIN, NXF1, PA2G4, PACSIN3, PAK1, PAK2,
PAK6, PARP10, PDPK1, PDS5A, PDS5B, PHLDB2, PHLPP1, PHLPP2, PIK3CA, PIK3R1, PIM1, PKD1, PKD2, PKN1, PKN2, PLCG1, PLK1, PPARA, PPARD, PPARG, PPARGC1A, PPP2R1A, PPP2R5A, PREX1, PRKACA,
PRKCA, PRKCB, PRKCD, PRKCG, PRKCH, PRKCQ, PRKCZ, PRKD1, PRKD2, PRKD3, PRKDC, PRMT2, PRP4K, PSMC3IP, PSMD1, PSMD2, PSMD3, PSME4, PTK2B, PTPN14, RAF1, RANBP2, RARA, RARB, RARG,
RB1, RBL1, RBL2, RBM39, RBMS2, RCN1, REPS1, RICTOR, RIF1, RNPS1, RPS6KA2, RPS6KA6, RPS6KB1, RPTOR, RXRA, SART3, SF3B1, SGK1, SGK3, SH2B2, SH3BP4, SH3KBP1, SH3RF1, SHC1, SLC25A12,
SLC25A13, SMARCC1, SMARCC2, SNRK, SNRNP70, SORBS1, SORBS2, SORBS3, SPEG, SPI1, SPIB, SRC, SREK1, SRPK1, SRPK2, SRPK3, SRSF1, SRSF10, SRSF11, SRSF2, SRSF4, SRSF5, SRSF9, STAG2, STAT1,
STAT3, STAT4, STAT6, STK3, STK36, STK4, SYMPK, SYNCRIP, TAL1, TARDBP, TBC1D4, TCF12, TCF21, TCF3, TCF4, THRA, THRB, TIAM1, TNPO3, TONSL, TP73, TRIB3, TRIP10, TRIP12, TRPC1,
TRRAP, TSC2, TSPOAP1, U2AF1, U2AF2, U2SURP, UNC45A, VAV1, VDR, VRK1, WNK4, XBP1, XPO1, XPO5, XPO7, XPOT, ZDHHC17, ZRSR2
